Organism: Homo sapiens
Source: miEAA, miRTarBase mature

microRNAs (10):
hsa-miR-1285-3p, hsa-miR-3187-5p, hsa-miR-335-5p, hsa-miR-4786-5p, hsa-miR-5189-5p, hsa-miR-612, hsa-miR-661, hsa-miR-6849-3p, hsa-miR-6860, hsa-miR-939-3p

microRNA set: CD300LD
